Organism: Homo sapiens
Source: miEAA, HMDD precursor

microRNAs (182):
hsa-let-7a-1, hsa-let-7a-2, hsa-let-7a-3, hsa-let-7a-5p, hsa-let-7b, hsa-let-7c, hsa-let-7d, hsa-let-7e, hsa-let-7f-1, hsa-let-7f-2, hsa-let-7g, hsa-let-7i, hsa-mir-100, hsa-mir-101-1, hsa-mir-101-2, hsa-mir-103a-1, hsa-mir-103a-2, hsa-mir-103b-1, hsa-mir-103b-2, hsa-mir-106a, hsa-mir-106b, hsa-mir-107, hsa-mir-10a, hsa-mir-10b, hsa-mir-1178,
hsa-mir-1181, hsa-mir-122, hsa-mir-124-1, hsa-mir-124-2, hsa-mir-124-3, hsa-mir-1246, hsa-mir-1247, hsa-mir-125a, hsa-mir-125b-1, hsa-mir-125b-2, hsa-mir-126, hsa-mir-1261, hsa-mir-1271, hsa-mir-128-2, hsa-mir-130a, hsa-mir-130b, hsa-mir-132, hsa-mir-133b, hsa-mir-134, hsa-mir-135b, hsa-mir-139, hsa-mir-141, hsa-mir-142, hsa-mir-143, hsa-mir-145,
hsa-mir-146a, hsa-mir-146b, hsa-mir-148a, hsa-mir-148b, hsa-mir-150, hsa-mir-152, hsa-mir-155, hsa-mir-15a, hsa-mir-15b, hsa-mir-16-1, hsa-mir-16-2, hsa-mir-17, hsa-mir-181b-1, hsa-mir-181b-2, hsa-mir-181c, hsa-mir-181d, hsa-mir-182, hsa-mir-1825, hsa-mir-183, hsa-mir-186, hsa-mir-18a, hsa-mir-190a, hsa-mir-191, hsa-mir-192, hsa-mir-193b,
hsa-mir-194-1, hsa-mir-194-2, hsa-mir-195, hsa-mir-196a-1, hsa-mir-196a-2, hsa-mir-196b, hsa-mir-197, hsa-mir-198, hsa-mir-199a-1, hsa-mir-199b, hsa-mir-19a, hsa-mir-200a, hsa-mir-200b, hsa-mir-200c, hsa-mir-202, hsa-mir-203a, hsa-mir-204, hsa-mir-205, hsa-mir-206, hsa-mir-208a, hsa-mir-20a, hsa-mir-21, hsa-mir-210, hsa-mir-211, hsa-mir-212,
hsa-mir-214, hsa-mir-215, hsa-mir-216a, hsa-mir-216b, hsa-mir-217, hsa-mir-218-1, hsa-mir-218-2, hsa-mir-22, hsa-mir-221, hsa-mir-222, hsa-mir-223, hsa-mir-224, hsa-mir-23a, hsa-mir-23b, hsa-mir-24-1, hsa-mir-24-2, hsa-mir-25, hsa-mir-26a-1, hsa-mir-26a-2, hsa-mir-26b, hsa-mir-27a, hsa-mir-27b, hsa-mir-296, hsa-mir-29a, hsa-mir-29b-1,
hsa-mir-29c, hsa-mir-301a, hsa-mir-301b, hsa-mir-30b, hsa-mir-30c-1, hsa-mir-30c-2, hsa-mir-31, hsa-mir-32, hsa-mir-330, hsa-mir-335, hsa-mir-338, hsa-mir-342, hsa-mir-345, hsa-mir-34a, hsa-mir-34b, hsa-mir-34c, hsa-mir-373, hsa-mir-375, hsa-mir-376a-1, hsa-mir-378a, hsa-mir-3976, hsa-mir-410, hsa-mir-425, hsa-mir-429, hsa-mir-4306,
hsa-mir-4455, hsa-mir-451a, hsa-mir-451b, hsa-mir-4644, hsa-mir-483, hsa-mir-484, hsa-mir-486-1, hsa-mir-494, hsa-mir-497, hsa-mir-505, hsa-mir-506, hsa-mir-520h, hsa-mir-548an, hsa-mir-548d-1, hsa-mir-548d-2, hsa-mir-552, hsa-mir-603, hsa-mir-625, hsa-mir-628, hsa-mir-630, hsa-mir-636, hsa-mir-643, hsa-mir-652, hsa-mir-663a, hsa-mir-708,
hsa-mir-744, hsa-mir-885, hsa-mir-92a-1, hsa-mir-95, hsa-mir-96, hsa-mir-99a, hsa-mir-99b

microRNA set: Pancreatic Neoplasms
